Podagra
Homo sapiens, Human Phenotype Ontology gene annotations

Gout affecting the Metatarsophalangeal joint of big toe.

Identifier: HP:0001854
Synonyms: Gout of big toe
Parent terms: is a Abnormal foot morphology; is a Gout

Genes with this phenotype in their diseases (1):
- HPRT1 (hypoxanthine phosphoribosyltransferase 1): Lesch-Nyhan syndrome (OMIM:300322); hypoxanthine guanine phosphoribosyltransferase partial deficiency (OMIM:300323)
